Relations of Homo sapiens SERF2 in curated interaction databases, through Pathway Commons

SERF2 interacts with AARS1 (HPRD) [PMID 16263121]; ACTG1 (HPRD) [PMID 16263121]; ACTN1 (HPRD) [PMID 16263121]; ADRM1 (HPRD) [PMID 16501559, 16906146, 16990800]; ALDOA (HPRD) [PMID 16263121]; APOA2 (BioGRID) [PMID 33961781]; ARGLU1 (BioGRID) [PMID 33961781]; ATF2 (BIND) [PMID 15546613]; ATG16L1 (BioGRID) [PMID 30196744]; BAG1 (HPRD) [PMID 10671488]; BOLL (IntAct/BioGRID) [PMID 25416956, 31515488]; C12orf43 (BioGRID) [PMID 33961781]; C9orf78 (BioGRID) [PMID 33961781]; CCDC59 (BioGRID) [PMID 33961781]; CCDC97 (BioGRID) [PMID 33961781]; CHD3 (IntAct/BioGRID/HPRD) [PMID 16169070]; CREB1 (BIND) [PMID 15688015]; CST1 (BioGRID) [PMID 36369321]; CTR9 (BioGRID) [PMID 33961781]; CWC25 (BioGRID) [PMID 33961781]; DAB1 (BioGRID) [PMID 25416956]; DCLRE1B (HPRD) [PMID 16990800]; DDX46 (BioGRID) [PMID 33961781]; DDX52 (BioGRID) [PMID 33961781]; DHRS9 (HPRD) [PMID 14743216, 16990800, 17911097].
SERF2 interacts with DHX16 (BioGRID) [PMID 33961781]; DHX38 (BioGRID) [PMID 33961781]; DNTTIP2 (BioGRID) [PMID 33961781]; E2F1 (BIND) [PMID 11799066, 11799067]; E2F4 (BIND) [PMID 11799066, 11799067, 15525513, 15782160]; EEF2 (HPRD) [PMID 16263121]; EIF3H (HPRD) [PMID 16263121]; EIF3M (HPRD) [PMID 16263121]; EIF5B (BioGRID) [PMID 33961781]; ELOC (HPRD) [PMID 16990800]; ERC1 (BioGRID) [PMID 33961781]; ESF1 (BioGRID) [PMID 33961781]; FAM204A (BioGRID) [PMID 33961781]; FASN (HPRD) [PMID 16263121]; FLNA (HPRD) [PMID 16263121]; GAPDH (HPRD) [PMID 16263121]; GC (IntAct/BioGRID/HPRD) [PMID 16169070]; GNAI2 (HPRD) [PMID 16263121]; GPKOW (BioGRID) [PMID 33961781]; GTF2F1 (BioGRID) [PMID 33961781]; GTF2F2 (BioGRID) [PMID 33961781]; GTPBP4 (BioGRID) [PMID 33961781]; HIF1AN (BioGRID) [PMID 26972000]; HSP90AB1 (HPRD) [PMID 16263121]; HSPA1A (HPRD) [PMID 16263121].
SERF2 interacts with HSPA1B (HPRD) [PMID 16263121]; HSPH1 (HPRD) [PMID 16263121]; IARS2 (HPRD) [PMID 16263121]; IWS1 (BioGRID) [PMID 33961781]; JUN (BIND) [PMID 15546613, 15688015]; JUND (BIND) [PMID 15688015]; KCNQ1 (HPRD) [PMID 14743216]; KIF20B (BioGRID) [PMID 33961781]; KRTAP10-3 (BioGRID) [PMID 25416956]; LDHA (HPRD) [PMID 16263121]; LENG1 (BioGRID) [PMID 33961781]; LEO1 (BioGRID) [PMID 33961781]; MAP3K20 (BioGRID) [PMID 33961781]; MAP7 (BioGRID) [PMID 33961781]; MAP9 (BioGRID) [PMID 33961781]; MAPT (IntAct) [PMID 35063084]; MDFI (IntAct/BioGRID/HPRD) [PMID 16189514]; MDH1 (HPRD) [PMID 16263121]; MSH6 (HPRD) [PMID 16990800]; MTDH (BioGRID) [PMID 33961781]; MTHFD1 (HPRD) [PMID 16263121]; MYG1 (HPRD) [PMID 16263121]; MYH9 (HPRD) [PMID 16263121]; NANS (HPRD) [PMID 16263121]; NAP1L1 (HPRD) [PMID 16990800].
SERF2 interacts with NAV3 (IntAct/BioGRID) [PMID 30021884]; NELFCD (IntAct/BioGRID/HPRD) [PMID 16169070]; NFATC2IP (BioGRID) [PMID 33961781]; NLRP7 (BioGRID) [PMID 33838681]; NOB1 (BioGRID) [PMID 33961781]; NSRP1 (BioGRID) [PMID 33961781]; NUMA1 (HPRD) [PMID 16263121]; PAK2 (BioGRID) [PMID 33961781]; PDZD11 (BioGRID) [PMID 33961781]; PELO (HPRD) [PMID 16990800]; PGK1 (HPRD) [PMID 16263121]; PKM (HPRD) [PMID 16263121]; PMPCB (BioGRID) [PMID 33961781]; POLR2A (BIND) [PMID 15899964]; POLR3B (IntAct/BioGRID) [PMID 30021884]; PRKDC (HPRD) [PMID 16263121]; PRPF38B (BioGRID) [PMID 33961781]; PRRC2A (BioGRID) [PMID 33961781]; PSAT1 (HPRD) [PMID 16263121]; PSMA2 (HPRD) [PMID 16990800]; PSMA3 (BioGRID/HPRD) [PMID 16990800, 25416956]; PSMA5 (HPRD) [PMID 16990800]; PSMA6 (HPRD) [PMID 16990800]; PSMA7 (HPRD) [PMID 16990800]; PSMB1 (HPRD) [PMID 16990800].
SERF2 interacts with PSMB5 (HPRD) [PMID 14743216, 16263121]; PSMB7 (HPRD) [PMID 16990800]; PSMC1 (HPRD) [PMID 14743216, 16990800]; PSMC2 (HPRD) [PMID 14743216, 16990800, 17911097]; PSMC3 (HPRD) [PMID 14743216, 16990800]; PSMC4 (HPRD) [PMID 16990800]; PSMC5 (HPRD) [PMID 16990800]; PSMC6 (HPRD) [PMID 16990800, 17911097]; PSMD11 (HPRD) [PMID 16990800]; PSMD12 (HPRD) [PMID 14743216, 16990800]; PSMD13 (HPRD) [PMID 14743216, 16990800]; PSMD2 (HPRD) [PMID 16990800]; PSMD4 (HPRD) [PMID 16990800, 17911097]; PSMD6 (HPRD) [PMID 14743216, 16990800]; PSMD7 (HPRD) [PMID 14743216]; PSME3 (IntAct/BioGRID/HPRD) [PMID 16189514]; PTPN11 (IntAct/BioGRID) [PMID 27229929]; QKI (IntAct/BioGRID/HPRD) [PMID 16713569]; RABL6 (BioGRID) [PMID 33961781]; RAD23A (HPRD) [PMID 16990800]; RAD23B (HPRD) [PMID 16990800]; RANBP2 (HPRD) [PMID 17911097]; RBL2 (BIND) [PMID 15525513]; RBMXL1 (BioGRID) [PMID 33961781]; RBPMS (IntAct/BioGRID/HPRD) [PMID 16189514, 27107012].
SERF2 interacts with RCL1 (HPRD) [PMID 16990800]; RHOXF2 (IntAct/BioGRID/HPRD) [PMID 16189514]; RIOK1 (BioGRID) [PMID 33961781]; RIOK2 (BioGRID) [PMID 33961781]; RP9 (BioGRID) [PMID 33961781]; RPL5 (HPRD) [PMID 16263121]; RPL7 (HPRD) [PMID 16263121]; RPLP0 (HPRD) [PMID 16263121]; RPS3A (HPRD) [PMID 16263121]; RPS4X (HPRD) [PMID 16263121]; RPS6 (HPRD) [PMID 16263121]; RPSA (HPRD) [PMID 16263121]; RRP36 (BioGRID) [PMID 33961781]; RRP7A (BioGRID) [PMID 33961781]; RTF1 (BioGRID) [PMID 33961781]; SIRT7 (BioGRID) [PMID 33961781]; SMAD1 (HPRD) [PMID 15231748]; SNRNP27 (BioGRID) [PMID 33961781]; SP4 (BioGRID) [PMID 25416956]; SPAST (BioGRID) [PMID 33961781]; SPATS2 (BioGRID) [PMID 33961781]; SPTAN1 (HPRD) [PMID 16263121]; SUPV3L1 (BioGRID) [PMID 33961781]; TAF1 (BIND) [PMID 15899964, 15988478]; TCP1 (HPRD) [PMID 16263121].
SERF2 interacts with THAP1 (BioGRID) [PMID 25416956]; TJP2 (BioGRID) [PMID 33961781]; TNIP2 (BioGRID) [PMID 27609421]; TPM3 (HPRD) [PMID 16263121]; TRAF6 (HPRD) [PMID 14743216]; TRAIP (HPRD) [PMID 16906146]; UBA1 (HPRD) [PMID 16263121]; UPF2 (BioGRID) [PMID 15231747]; UTP11 (BioGRID) [PMID 33961781]; WDR46 (BioGRID) [PMID 33961781]; WT1 (IntAct/BioGRID) [PMID 27229929]; XPO1 (HPRD) [PMID 16263121]; ZCCHC17 (BioGRID) [PMID 33961781]; ZGPAT (BioGRID) [PMID 33961781]; ZNHIT3 (BioGRID) [PMID 33961781]; ZRANB1 (BioGRID) [PMID 35944360]; ZRANB2 (BioGRID) [PMID 33961781].